Gene set: abnormal kidney size
Species: Mus musculus (genes given as human orthologs)
Database: Harmonizome dataset MPO Gene-Phenotype Associations
Description: anomalous physical bulk one or both of the organs responsible for urine secretion (Mammalian Phenotype Ontology, MP_0002706)
Link: http://www.informatics.jax.org/searches/Phat.cgi?id=MP:0002706
Set type: phenotype
Association: gene-phenotype associations from phenotyping studies of knockout mice
Measurement: association by various assays depending on phenotype

Genes (214):
DKC1, PLG, PTK7, PREP, GDF11, CAV1, FOXC2, LIN7C, AGER, INVS, ALMS1, TNS1, GHR, HSPA4L, POU3F3, GRHPR, PKD1, MXI1, CD151, PAX2, FOXD2, MSTN, BCAT2, SLIT3, FAT4,
GREM1, SGPL1, EMX2, CXCR2, SPTB, HOXA13, OVOL1, KLF3, DCN, XDH, SLC3A1, ARL3, VAMP8, PTGIS, ITGA3, AMER1, BAG6, EYA1, FAIM2, AGTR2, SIX2, ANK1, ITGA8, LMX1B, ACVR2B,
DCHS1, SLC37A4, BMPER, WHRN, ACTN4, ETV4, IGFBP2, TSC22D1, APRT, COL4A4, OCA2, PIK3C2A, ATMIN, FABP2, GSTK1, AGA, PSAP, AGT, ALDH1A2, TKT, BMAL1, PDSS2, ABCA7, GOLM1, KL,
KIF26B, RET, FGF10, CRIM1, DLG1, NPHP3, FOXC1, WNT11, SULF2, AQP2, PDGFB, NEK8, ATP7A, MGP, NOTCH2, GDNF, PTCD2, FGF7, KISS1, PLXNB1, PKHD1, GATA2, GSTZ1, B9D1, ILK,
GPC3, ATP12A, IFT88, DNASE1L2, ACE, HSD17B2, SLC4A4, WNT4, HSPA5, MYO1E, HSD11B2, RDH16, ZMPSTE24, SIK3, CHST14, TNS2, LAMA5, FOXD1, WWTR1, UBE2E2, FSTL1, TIPARP, PBX1, MKS1, C1GALT1,
SPTBN1, GFRA1, TIMP3, ADAMTS1, MYCN, CDKN1A, BICC1, BCL2, GCDH, SLC4A1, HELLS, SLC2A9, SALL4, HP, TFAP2B, G6PC1, ARID5B, POR, CXCL14, KCNQ1OT1, TRPV5, SALL1, WNT9B, RRM2B, HPS1,
TCF21, MDM2, ANKRD26, LYST, MARVELD2, GDF15, GRIP1, LHCGR, LRRK2, SIX1, ARHGAP1, PDS5A, RDH10, G0S2, IGF2R, GLIS2, VEGFA, PDPK1, AQP11, KISS1R, TP53, XYLT2, IGF2BP1, REN, CDKN1B,
PTGS2, MPV17, PKD2, FADS2, EFEMP1, LGR4, TFCP2L1, MEGF8, ERAP1, BCKDK, WT1, DEDD, NPHS1, FZD4, FGFR2, NFAT5, DNAH5, COL4A5, COL4A3, UOX, LGMN, CYS1, NPNT, MMP14, SMAD3,
FAH, BMP4, NOS3, BMP7, FRAS1, SLC14A2, PLCB1, CD1D, BSCL2, EIF3M, CYP11B2, LEP, AGPAT2, IGF2
